# NR5A2 (nuclear receptor subfamily 5 group A member 2)

Organism: Homo sapiens
Source: ChEA3 tissue library, all tissues
Content: genes co-expressed with the factor in samples of this tissue

Co-expressed genes (300):
CNGA1, ZNF562, RP11-747H7.1, ASS1P5, GCNT2P1, CICP19, MMP20, RP11-1148O4.1, CDC42EP3P1, RP11-420J11.1, VWC2, OFD1P17, RP4-738P11.4, MAN1A2P1, TMCC3, TUBB8P1, ZNF969P, MARK2P8, AC073135.8, CICP6, CKBP1, PPP1R8P1, AWAT1, DUXAP1, COX4I1P1,
RP11-298A10.1, RBM17P2, GABRA6, RP11-487I5.4, RP11-641C17.4, SGCD, CEP78, OPN5, AC005758.1, CTD-2012B7.1, SLC47A1, RPS4XP21, SPHK2, FBXO47, SLC26A5, RP1-102G20.4, RP11-479F13.1, CTD-2372A4.1, RP11-570L14.1, MARVELD3, CTD-3233P19.8, DHCR24, RP11-478H16.1, SDHDP6, RPS15AP36,
PIWIL2, LGI1, AC007679.4, SSX6P, ACER2, B3GNT5, RP11-351O1.4, ZSCAN22, MRO, RP11-206P5.2, CFTR, CCDC144A, HSD11B1, ANXA4, CTD-2353N24.1, MTCYBP21, TMPRSS7, TMEM192, NIM1K, PNLIPRP1, SLC9A7P1, FMO1, OVOL3, VAX1, REG3G,
TFAMP1, RPS20P4, R3HDM2P2, RP11-345I18.4, ENPP7P14, PLA2G1B, AP005901.1, BCL2L15, CELA3A, NANOGNB, TAT, AEN, CFAP263, SLC15A1, CELA3B, MRRF, ZFYVE19, GP2, RP11-346J10.2, PRSS2, PRSS3P2, PRSS1, C3orf36, CTRB1, CDC27P1,
AADAC, GDPD3, CPA2, SLCO5A1, FRRS1L, CLPS, CYP4F22, RP11-61L23.2, GAL3ST2, SMPD4P1, FAM3B, IL5RA, TVP23BP1, KLK1, SYCN, TNN, RP11-141P6.1, OLFM4, AMY2A, CELA2A, PNLIPRP2, VN1R7P, ADCY10P1, TSPAN8, TDRD5,
CYP3A5, CUZD1, CRP, IL22RA1, VNN1, HSD17B2, GCNT3, PNLIP, CTRC, RP11-166J22.1, RP11-1212A22.7, DUOX2, MGAT4D, NR1H4, ATP10B, CTD-2649C14.1, ADAMTS20, ZC3H12B, REG1A, CPN1, ZNF280C, GPX2, CCL28, ANKS4B, OLA1P3,
RP11-568K15.1, PRSS3, SPATA45, LGALS2, PKHD1, RP11-306K13.1, PBLD, MS4A10, CPA1, UGT2A3, REG1CP, ADAD1, SMARCA1, CTRL, ZNF780A, RP11-331F4.4, HNF4A, PTPRH, SLC6A20, A1CF, PLS1, AC139085.2, AKR1B10P1, PKMP4, GGT6,
SNX31, FAM221A, PPIAP32, TMEM236, MYH16, C5orf63, USHBP1, SLC4A4, REG1B, CA5A, TCF23, B3GALT5, DNAJC22, TMEM45B, CCDC60, SLC60A2, RBP1, KIAA1671, SLC7A9, NEBL, RP11-456N14.6, CEACAM22P, RPS2P45, SERPINI2, ALG11,
CCDC125, CTRB2, SLC25A16, SLC17A4, CELA2B, FUT2, NOPCHAP1, ZNF843, GSDMA, REG3A, ABC7-481722F1.1, TM4SF20, RBPJL, XPNPEP3, TAB3, CDC27P3, FBXO24, CLRN3, CDKL1, CHP2, MPV17L, HTR5A, GBA3, NPIPB8, VIT,
MTTP, HKDC1, FABP2, CYB5A, C17orf78, CDH17, ABCG2, AQP12B, DAGLB, CMKLR2, TOR1AIP2, HHLA2, SPINK1, SCARB1, SPIRE2, SLC39A5, CCDC198, RPS23P5, HSD3B2, RP11-307A17.2, FOXL2NB, RP11-455G16.1, RP11-551L14.4, MALRD1, MORN3,
FAM241A, ARHGAP28, PRR5-ARHGAP8, CTC-281F24.3, SLC3A1, CES3, SLC46A3, PGCKA1, GLB1L3, CTD-2298J14.1, INHA, AC156455.2, UGT1A1, SMIM31, YAP1, GSTA1, SERPINA3, GATA6, RP11-10O17.1, HNF1B, AKR7A3, TVP23C, SI, IHH, LTO1,
B4GALT4, EPB41L4B, RP1-232L22__B.1, CYP2C18, MEP1A, TMIGD1, PRR15L, HNF4G, KLHL6, SLC51A, KCNK3, SLCO2A1, ACE2, IGHVII-20-3, CLCA1, METTL21A, SPMIP8, SUCLG1, NPFFR1, LRRC36, DPEP1, PRAP1, RP11-400G3.5, GUCY2C, RFTN1P1
